# adenylate cyclase inhibitor activity

Organism: Canis lupus familiaris
Source: Gene Ontology annotations
Aspect: molecular function
Evidence codes: IBA biological aspect of ancestor; IEA electronic annotation

Binds to and decreases the activity of adenylate cyclase.

Genes annotated directly (4):
- GRM7 (glutamate metabotropic receptor 7): enables, IEA
- GNAI1 (G protein subunit alpha i1): enables, IEA
- RGS2 (regulator of G protein signaling 2): enables, IEA
- ADGRV1 (adhesion G protein-coupled receptor V1): enables, IBA; IEA

Identifier: GO:0010855
Parent terms: is a cyclase inhibitor activity; is a adenylate cyclase regulator activity
